# ZBTB40 (zinc finger and BTB domain containing 40)

Organism: Homo sapiens
Source: ChEA3 tissue library, muscle
Content: genes co-expressed with the factor in samples of this tissue

Co-expressed genes (300):
HERC2, ZFYVE26, TSC1, MTMR3, ZXDC, OTUD7B, MTOR, ZZEF1, ZNF142, CECR2, GIGYF2, MDN1, OBSCN, PPARGC1B, CLASP1, STAG3L3, MYO18B, RBSN, STAG3L5P, TNRC6C, CH17-472G23.4, DNHD1, STYXL2, UBAP1L, RREB1,
FAM193A, AP000347.2, VPS13D, SPTB, INSR, CAMSAP1, PARD3, ASH1L, WASH5P, USP24, ALPK3, MAP4, SPATA31G1, UNC13B, MYO18A, RYR1, KMT2C, RALGAPA2, PTCD1, CDK5RAP2, HUWE1, HMCN2, NRDE2, CASTOR2, MAVS,
HECTD4, SETBP1, DNAH1, FHIP1A, KMT2D, CICP14, SVIL, RBM15, STAG3, HTT, TACC2, PDE4DIP, HERC1, ZNF236, LRRC30, ITIH6, SSH2, RUBCN, PRDM10, ARID1B, B3GALNT2, NCOR1, ANK2, RBM33, PKD1L1,
DYSF, ZNF366, MCF2L, CENATAC, ZBTB16, PER2, TEP1, TLN2, DENND2C, PRDM15, HERC2P3, KIF1B, PIK3C2B, DYRK1A, GTF2IRD2B, NEB, CIITA, KALRN, ACOX1, ACAP1, LRRC37A2, SMARCA2, DMD, ECPAS, ZNF407,
VWF, MYPN, FOXK1, KRT18P31, LARP4B, KDM3B, TMEM63A, SCN4A, HIVEP2, LMTK2, CACNA1S, MCM3AP, SMYD4, RP11-766F14.2, TRPV1, EEF2K, PCM1, TTN, KAT6A, RPTOR, USF3, MYOM3, CXCR6, SFMBT1, AKAP6,
UBR2, CC2D1B, CEP350, SNX27, AKAP9, SLC20A2, MYOM2, TMPRSS5, KIAA1217, IKBKB, SUN1, BICRAL, KIF16B, PCNT, SDHAP2, NEU3, CEP68, NUTM2G, KANSL1, UBN2, RP11-274B21.1, TNRC6A, ZNF423, FBXW7, HECTD1,
PPP1R9A, PPIP5K1, CLEC16A, PCF11, AC096949.1, DIP2A, DDI2, COL4A3, NSD1, SHE, GBF1, ATG14, TMEM131L, NRAP, SOX6, SECISBP2, ZBTB43, UBR4, KIF13A, EGF, LIMCH1, ESR1, TRMT44, CLTCL1, INO80,
TMCC1, TAF1, GEMIN5, CAND2, SFXN5, ZNF592, MED13L, RP11-1023L17.2, ZSCAN25, ACACB, WDR7, DGKD, HOMER2, ITGAD, TUT4, SCAND2P, CDH23, INO80D, RASGRP3, AFF1, ARHGEF11, CELF1, RP11-175B9.2, USP31, DAPK2,
FAM53B, CEP85, HERC2P9, AMOTL1, SLC51A, CLIP1, SFSWAP, KANSL3, TTC23, NT5C1A, ELMOD3, STAG3L2, MECP2, ZFYVE9, CMYA5, DIDO1, SPEG, FRY, SLC13A4, LONP2, NR3C2, PPARA, MDM4, TNRC6B, ASXL2,
FCSK, RALGAPA1, TSPYL6, SHROOM4, FANCC, MTR, SOCS7, SYNE2, SYNE1, ZBTB20, PRDM2, TRIM72, PPM1L, AMFR, ALS2CL, ICE1, RAB11FIP1P1, KAT6B, GPATCH2L, PLEKHM3, PGPEP1, CARD8, NOL9, AF121897.4, BLTP1,
FLRT1, DHX35, POLR3E, CREBBP, ZCCHC2, BRD10, SLC8A3, KLHL33, RAPGEF3, KPNA6, DIP2C, TULP4, RMND5A, NFIA, TRAPPC9, AVIL, ZC3H6, EPHB1, RP11-680G24.4, ROCK2, GREB1L, ADCY2, CLMN, NOTCH4, EZH1,
MARK3, CHD2, TTBK2, PRMT7, ARHGAP10, RP11-252A24.2, ASB18, ADRB2, EHMT1, MAP3K4, USP47, AMY2B, ATP1A2, CHD6, MMRN2, NOS1, STON2, KDM2A, PLCL2, ZC3H4, DNMT3A, KY, USP54, PLA2G4C, RAD52
